# TFDP2 (transcription factor Dp-2)

Organism: Homo sapiens
Source: ChEA3 tissue library, muscle
Content: genes co-expressed with the factor in samples of this tissue

Co-expressed genes (300):
TOGARAM1, CLASP2, UBXN2A, DBT, DZIP3, PIAS2, TAF8, MTPAP, TUT4, PCM1, ZBTB25, RMND5A, ABCC9, KLHL24, QKI, PTPN4, RASGRP3, HIPK3, ANK2, UBN2, XPNPEP3, BKGD, PPP1R9A, RBSN, ZNF33A,
MRTFB, ELF2, DMD, ZBTB44, TDRD3, SP4, ZNF776, ZNF780B, ICE2, SOX6, USP47, NHLRC2, DDI2, ZC3H6, ZNF431, KIF1B, DYRK1A, AKAP6, SCAPER, CLASP1, SCAI, KIAA0232, CARF, N4BP2L2, SSBP2,
MAPKAPK5, ABHD18, UBR3, PRKAA2, EPC1, SNX27, YAF2, PXMP4, ZNF844, KANSL1L, USP24, GPR155, BCAS3, PPARA, ZNF546, ZBTB37, PCCA, SAR1B, WDR7, B3GALNT2, CDKAL1, NRDE2, SYNJ2BP, BRD10, PCMTD1,
ZYG11B, LRIG2, DENND1B, RPS6KA5, ETFBKMT, AC013461.1, UBR2, MRPS30, IKZF2, ZNF250, PEX1, SNX13, ACOX1, CEP68, PPARGC1B, RALGAPA1, ASH1L, MTR, ATP8A1, USP15, ZNF383, NOL9, PPM1A, PDE4DIP, PEX13,
ZNF280D, DPH6, SMAD4, ARL17B, ATF7IP, MDM4, SHPRH, HERC1, RAB21, HECTD1, TTBK2, ZNF248, USF3, ANO5, NR3C2, ZNF264, CACUL1, FOXN3, ZNF445, TTC7B, GPALPP1, UBE3A, PPM1L, DPP8, AGO4,
GADL1, GABPB2, TCEANC2, SIM1, ZNF713, GCFC2, PLEKHM3, ZNF7, MPP7, DMAC2L, ZFP14, SMYD4, ACOT11, ICA1L, SETBP1, SLC60A2, KIF13A, ARMC8, CEP350, BMPR1A, HOOK3, ZNF527, FGGY, SPPL2A, USP13,
APPL1, NFIA, MGAT4A, CARD8, SOS2, ATG14, KIAA1143, OTUD7B, LNPEP, KALRN, FRY, TTN, ARID1B, VPS13D, ASB18, PPP2R3A, PYGO1, RPS6KL1, MLANA, GIGYF2, ESR1, MED13, BLTP1, RNF125, ZNF808,
GTF2IRD2B, LDLRAD4, NEU3, MBD5, ZNF652, ZFYVE26, MAP2K6, RNF115, PCBD2, BRWD1, SSH2, INSR, CTNNA3, VWA8, PPP1R3A, GPATCH2L, OTUD4, DPY19L1P1, USP25, GPLD1, ZNF639, ZNF554, RSBN1L, ZNF620, RIC3,
ZNF253, FAABTP, TMCC1, REV1, NDUFS1, THAP6, SYNE2, FAM13C, P2RX5-TAX1BP3, ZNF774, ZNF680, BICRAL, ARIH1, NCOA1, KLHL31, CLPX, NEB, ATE1, HDIP1, CMYA5, NCOA2, XIAP, ZBTB20, TMEM170B, PGPEP1,
CRPPA, DHODH, FOXJ3, TCF23, RP11-231P20.2, METTL2B, SPRYD4, FHIP1A, TMEM65, ZNF556, PLCL2, ABRAXAS1, SFMBT1, ATG2B, KMT2C, ZNF506, TNKS2, AC024560.3, C17orf75, MYPN, ROCK2, VPS13A, SLCO5A1, ZNF573, PM20D2,
AC096949.1, CEP112, TMEM182, BAZ2B, TMEM116, TTC21B, MACROD2, YPEL2, HERC2P9, TCEANC, YIPF4, ZFAND4, HYKK, TXLNB, ZBTB43, MPV17L, AGO3, ZNF100, SVIL, SHE, ZNF594, SLMAP, AKAP9, VEZT, CNOT4,
PTGR3, COA1, RP11-1023L17.1, LYRM7, ZNF283, RC3H1, RALGAPA2, EGF, ANKAR, GTF2IRD2, SIX4, SLC16A10, ZNF568, RBL1, USP37, ABHD1, FAM135A, CH17-472G23.4, TMEM192, DYRK2, FILIP1, MYO9A, ACSL6, ADCY2, ZNF843
